# positive regulation of CD4-positive alpha-beta T cell differentiation

Organism: Homo sapiens
Source: miEAA, miRPathDB GO Biological process mature

microRNAs (1):
hsa-miR-200c-3p
